GO term: oxidoreductase activity, acting on diphenols and related substances as donors
Species: Escherichia coli K-12
Database: Gene Ontology annotations
Description: Catalysis of an oxidation-reduction (redox) reaction in which a diphenol or related substance acts as a hydrogen or electron donor and reduces a hydrogen or electron acceptor.
Identifier: GO:0016679
Parent terms: is a oxidoreductase activity
Child terms with annotated genes: oxidoreductase activity, acting on diphenols and related substances as donors, oxygen as acceptor (8)
Aspect: molecular function
Evidence codes: IBA biological aspect of ancestor; IDA direct assay; IMP mutant phenotype

Genes annotated directly (4):
- ccmF (holocytochrome c synthase CcmF component): enables, IDA PMID:19629033
- cydA (cytochrome bd-I subunit 1): enables, IDA PMID:3013298; IDA PMID:6321507
- cydX (cytochrome bd-I accessory subunit CydX): enables, IMP PMID:23749980
- msrQ (membrane-bound flavocytochrome MsrQ): enables, IDA PMID:26641313; IBA

Further genes annotated to more specific terms (7):
appB, cydB, cyoA, yfiH, cyoB, cueO, appC
